Organism: Homo sapiens
Source: Enrichr library Tissue Protein Expression from Human Proteome Map
Set type: proteins with high abundance in a cell line or tissue by mass spectrometry
Resource: http://www.humanproteomemap.org/index.php

Genes (301):
ACBD7, ADAMTS13, ADAMTS8, ADGRB1, ALG1L1P, ANKRD34A, ANKRD39, ARL13B, ASIC2, ASPHD1, ASPNAT, ASTN1, B3GALNT1, BMAL1, BTBD8, C11ORF48, C19orf73, C1orf74, C1QL1, C1QL2, C1QL3, C6orf58, C8orf34, CABLES2, CABP4,
CACNB4, CACNG7, CAMKV, CCDC159, CCDC162P, CCDC38, CDH10, CDH20, CDH7, CDHR1, CELF4, CHST15, CLSTN3, CLUL1, CLVS2, CNTNAP5, COL25A1, COL9A1, COL9A2, CPLX1, CRB1, CRLS1, CRX, CRYBA4, CRYGA,
CRYGB, CRYGC, CXXC4, CYP46A1, DESI1, DGKH, DMWD, DNAAF6, DNAJC27, DNER, DUSP26, EFNA3, EFNB3, EIF2AK1, ELFN2, ELOVL4, ENPP5, EPHX4, EXOC3-AS1, FAIM2, FAM124B, FAM168A, FAM219A, FCRL4, FIBCD1,
FPR3, FZD5, GABBR1, GABRA1, GABRA3, GABRB2, GABRB3, GABRG2, GARIN5B, GDPD5, GFRA2, GJD2, GLB1L2, GLRA1, GLRA3, GNG3, GPRASP3, GPRIN1, GRM1, GRM6, GUCA1A, GUCA1B, HAS2, HCN3, HSBP1L1,
IGLON5, IGSF21, IL21R, IL34, IL38, IQCK, ISL1, ITGBL1, JOSD1, KAT2B, KCNA10, KCNC2, KCND3, KCNIP2, KCNIP4, KCNJ10, KCNJ13, KCNJ14, KCNK1, KLHL24, KLHL3, LACRT, LAMP5, LGR4, LHFPL4,
LHX9, LNP1, LOC388813, LRIT2, LRIT3, LRRC8B, LY6H, MACIR, MAG, MAGEE2, MAP1LC3C, MARCHF1, MBIP, MDH1B, METRN, MMP11, MPPED1, MPPED2, MREG, MSANTD1, MYBL2, MYT1, NHLRC1, NKX2-1, NOTCH4,
NPVF, NR1D1, NR2E3, NRL, ODF2L, OLFM3, OMG, OPTC, OR10G4, OTX1, OTX2, OVOS2P, OXTR, PAQR4, PAX6, PCDH9, PCDHA2, PCP2, PDE6G, PHLDA1, PIP5KL1, PLAC8L1, PLPPR1, PLPPR2, PPARG,
PRCD, PRDM4, PRDM5, PRDM8, PRR19, PRRT1, PRRT2, PRSS35, PSRC1, PTP4A3, RAB36, RCAN1, RCAN2, RD3, RFTN2, RGS8, RGS9BP, RHBDL1, RHBDL3, RIMBP2, RIMS2, RIMS3, RNF175, RORA, RPE65,
SALL2, SAMD11, SAMD7, SAP30, SCN10A, SCN2B, SCN3B, SEC22C, SEL1L2, SERTAD2, SETD5, SEZ6L, SFR1, SHISA4, SIX3, SIX6, SKA1, SLC17A1, SLC17A2, SLC17A4, SLC17A6, SLC17A9, SLC22A17, SLC22A23, SLC24A2,
SLC29A2, SLC2A12, SLC35B1, SLC35F1, SLC60A1, SLC6A15, SLC6A5, SLC7A14, SLC9A4, SLCO4A1, SMOX, SPAG11B, SSTR2, ST6GALNAC5, STAC, STAC2, STK32A, STXBP4, SULT4A1, SVOP, SYN3, SYT11, SYT12, TAS1R1, TAS2R38,
TBX2, TEDC2, TGFA, TGIF1, THAP10, THSD7B, TLCD1, TM2D3, TMEM107, TMEM129, TMEM138, TMEM178B, TMEM200A, TMEM215, TMEM221, TMEM232, TMEM255B, TMPRSS9, TNFRSF11A, TOP6BL, TRIB1, TRIM67, TRIM8, TRPM1, TTC32,
TTL, TTLL8, TTYH1, UBE2QL1, UNC5A, USP21, USP35, VASH1, VENTX, VIPR2, VOPP1, WHAMM, WIF1, ZBED5, ZFAND3, ZFTA, ZMAT4, ZMYND19, ZNF219, ZNF385B, ZNF385D, ZNF532, ZNF683, ZNF689, ZNF804A,
ZXDA

Gene list: adult retina
